# Neurotoxicity syndromes

Organism: Homo sapiens
Source: Enrichr library Rare Diseases GeneRIF Gene Lists
Set type: genes associated with a disease
Resource: https://www.ncbi.nlm.nih.gov/gene/about-generif

Genes (194):
NME1, APTX, S100B, CEBPA, CYP2D6, PAWR, GPHN, HTR1B, ADH4, MPDZ, TYMS, ABAT, PIP4K2A, GFRA2, CPOX, ADH1C, CACNA1S, CYP2C8, PTGS2, CYP2E1, ERBB4, CXCL12, GPX1, APP, DBH,
MIR494, ENO2, REST, SOD2, GCH1, GSTA1, PARK7, GLI2, PRKN, SLC6A3, SLCO1B3, AS3MT, CDH1, PRNP, GSTM1, PCSK1N, OTX2, COMT, SLC6A4, DNMT1, HTR2A, MAOA, DNMT3B, TXNRD1, HSPG2,
CYP1A2, SRF, NRG1, PTPN1, DPP6, GRK2, PPARGC1A, ITPKC, CCL5, GCLM, GABRA4, MTNR1B, UCHL1, E2F1, GSK3B, SLC22A2, IL1B, GABRG3, MAPT, EIF2AK2, PPP3CB, NR4A1, MLH1, SLC29A1, RYR1,
ALDH2, MPO, BDNF, LRRK2, TRIM27, ALAD, LCN2, HSPA9, AHR, NLRP2, GFAP, ERCC1, PGF, HMOX1, ALDH9A1, GRM5, ABCG2, MIR190A, CYP2C9, MBP, AGAP2, NQO1, HERPUD1, GGT1, HNMT,
KEAP1, MTHFR, PRL, TKT, KCNJ6, DRD1, BCL2L11, HTR2C, AKT1, SLC15A2, NFE2L2, CDKN2A, GABRA2, CHRNA6, HRH1, CYP2C19, ANKK1, PYGB, SYT2, APEX1, CHRM2, ERCC2, GABRB2, GABRA3, ARL6IP5,
DRD4, VKORC1, TNF, CXCR4, CDH13, NEDD4, SLCO1B1, RGS9, RPH3A, SNCA, GRIN2B, SLC30A10, CYP3A5, FOSB, SNAP25, HTR3A, ATP13A2, TXNIP, EPHX1, JUN, CAT, PRDX2, GSTP1, VDR, PON1,
TNFSF12, SLC6A11, HFE, PRLR, ABCB5, UGT1A1, SGK1, SLC17A8, ARRB2, ADH1B, GSTO2, CYP1A1, CHRNB3, DAPK1, CYP3A4, ADORA2A, GSTO1, TF, ABCC2, IL10, NDFIP1, PON2, DDIT4, TP53, ABCB1,
GLRX, DRD2, DPYD, GSTT1, GNB3, LAMTOR3, GSR, TXNRD2, PDE4B, RPS6KB1, GRIN2A, DRD3, ACE, ADRA1A, BORCS7, MTNR1A, SERPINA1, APOE, CHRNA7
